iModulon: RpoS-2 iModulon
Species: Pseudomonas aeruginosa PAO1
Database: iModulonDB, dataset precise411
Regulator: RpoS or Sfa3
Function: General stress response
Category: Stress Response
Overlap with the known regulon: precision 15%, recall 53%
Method: independent component analysis of an RNA expression compendium
Expression variance explained: 2.80%

Member genes:
- PA2368: hypothetical protein [Function unknown]
- PA0007: hypothetical protein [Energy production and conversion]
- PA0050: hypothetical protein
- PA0052: hypothetical protein [Replication, recombination and repair]
- coxB (PA0105): cytochrome C oxidase subunit II [Energy production and conversion]
- coxA (PA0106): cytochrome C oxidase subunit I [Energy production and conversion]
- PA0107: cytochrome C oxidase assembly protein [Post-translational modification, protein turnover,and chaperones]
- coIII (PA0108): cytochrome C oxidase subunit III [Energy production and conversion]
- PA0109: hypothetical protein [Function unknown]
- PA0110: hypothetical protein [Function unknown]
- PA0174: hypothetical protein [Cell motility]
- PA0175: chemotaxis protein methyltransferase [Cell motility]
- aer2 (PA0176): aerotaxis transducer Aer2 [Cell motility]
- PA0177: purine-binding chemotaxis protein [Cell motility]
- PA0178: two-component sensor [Cell motility]
- PA0179: two-component response regulator [Transcription]
- PA0256: hypothetical protein
- PA0451: hypothetical protein [Post-translational modification, protein turnover,and chaperones]
- PA0459: chaperone protein ClpB [Post-translational modification, protein turnover,and chaperones]
- PA0484: hypothetical protein [Amino acid transport and metabolism]
- PA0586: hypothetical protein [Function unknown]
- PA0587: hypothetical protein [Function unknown]
- PA0588: hypothetical protein [Signal transduction mechanisms]
- PA0776: hypothetical protein
- putA (PA0782): bifunctional proline dehydrogenase/pyrroline-5-carboxylate dehydrogenase [Energy production and conversion]
- putP (PA0783): sodium/proline symporter PutP [Amino acid transport and metabolism]
- PA0788: hypothetical protein [Cell wall/membrane/envelope biogenesis]
- pmtA (PA0798): phospholipid methyltransferase [Secondary metabolites biosynthesis, transport, and catabolism]
- PA1041: hypothetical protein [Cell wall/membrane/envelope biogenesis]
- PA1166: hypothetical protein [Secondary metabolites biosynthesis, transport, and catabolism]
- napC (PA1172): cytochrome C protein NapC [Energy production and conversion]
- napB (PA1173): cytochrome C protein NapB [Energy production and conversion]
- napA (PA1174): nitrate reductase catalytic subunit [Energy production and conversion]
- napD (PA1175): nitrate reductase biosynthesis protein NapD [Inorganic ion transport and metabolism]
- napF (PA1176): ferredoxin protein NapF [Energy production and conversion]
- napE (PA1177): nitrate reductase protein NapE [Energy production and conversion]
- PA1190: hypothetical protein [Function unknown]
- PA1289: hypothetical protein
- PA1354: hypothetical protein [Function unknown]
- PA1650: transporter [Function unknown]
- PA1728: hypothetical protein [Function unknown]
- PA1733: hypothetical protein [Post-translational modification, protein turnover,and chaperones]
- PA1745: hypothetical protein
- PA1837a: hypothetical protein [Function unknown]
- PA1860: hypothetical protein [Coenzyme transport and metabolism]
- PA1880: oxidoreductase [Energy production and conversion]
- PA1881: oxidoreductase [Energy production and conversion]
- PA1887: hypothetical protein
- PA1888: hypothetical protein [Function unknown]
- PA1930: chemotaxis transducer [Cell motility]
- PA1951: hypothetical protein [Cell wall/membrane/envelope biogenesis]
- PA2024: ring-cleaving dioxygenase [Amino acid transport and metabolism]
- PA2072: hypothetical protein [Signal transduction mechanisms]
- PA2107: hypothetical protein
- PA2118a: hypothetical protein [Carbohydrate transport and metabolism]
- PA2140: metallothionein [Function unknown]
- PA2142a: hypothetical protein
- PA2174: hypothetical protein
- PA2363: hypothetical protein [Function unknown]
- PA2365: hypothetical protein [Function unknown]
- PA2366: uricase [Function unknown]
- PA2367: hypothetical protein [Function unknown]
- PA2369: hypothetical protein [Function unknown]
- PA2504: hypothetical protein [Function unknown]
- PA2572: two-component response regulator [Transcription]
- PA2573: chemotaxis transducer [Signal transduction mechanisms]
- PA2755a: hypothetical protein [Amino acid transport and metabolism]
- PA2937: hypothetical protein
- PA2939: aminopeptidase [Function unknown]
- snr1 (PA3032): cytochrome C Snr1 [Energy production and conversion]
- rmf (PA3049): ribosome modulation factor [Translation, ribosomal structure and biogenesis]
- PA3250: hypothetical protein [Inorganic ion transport and metabolism]
- PA3289: hypothetical protein
- PA3311: signaling protein [Signal transduction mechanisms]
- PA3415: branched-chain alpha-keto acid dehydrogenase subunit E2 [Energy production and conversion]
- PA3416: pyruvate dehydrogenase E1 component subunit beta [Energy production and conversion]
- PA3417: pyruvate dehydrogenase E1 component subunit alpha [Energy production and conversion]
- ldh (PA3418): leucine dehydrogenase [Amino acid transport and metabolism]
- PA3430: aldolase [Carbohydrate transport and metabolism]
- PA3451: hypothetical protein
- mmsB (PA3569): 3-hydroxyisobutyrate dehydrogenase [Lipid transport and metabolism]
- PA3688: hypothetical protein [Function unknown]
- PA3723: FMN oxidoreductase [Energy production and conversion]
- PA3957: short-chain dehydrogenase [Lipid transport and metabolism]
- PA4112: sensor/response regulator hybrid protein [Signal transduction mechanisms]
- PA4294: hypothetical protein [Intracellular trafficking, secretion, and vesicular transport]
- pprB (PA4296): two-component response regulator PprB [Transcription]
- flp (PA4306): type IVb pilin Flp [Intracellular trafficking, secretion, and vesicular transport]
- PA4311: hypothetical protein [Cell wall/membrane/envelope biogenesis]
- PA4362: hypothetical protein [Function unknown]
- PA4377: hypothetical protein
- PA4573: hypothetical protein [Function unknown]
- PA4607: hypothetical protein [Function unknown]
- PA4648: hypothetical protein [Function unknown]
- PA4702: hypothetical protein [Function unknown]
- PA4703: hypothetical protein [Transcription]
- PA4781: cyclic di-GMP phosphodiesterase [Signal transduction mechanisms]
- PA4915: chemotaxis transducer [Cell motility]
- PA4925: hypothetical protein [Cell wall/membrane/envelope biogenesis]
- PA4929: hypothetical protein [Signal transduction mechanisms]
- phaC2 (PA5058): poly(3-hydroxyalkanoic acid) synthase [Lipid transport and metabolism]
- PA5059: transcriptional regulator [Transcription]
- PA5359: hypothetical protein [Function unknown]
- PA5460: hypothetical protein [Function unknown]
